NECROSTATIN-1
Homo sapiens, DGIdb

Targets (5):
- CYP3A4 (cytochrome P450 family 3 subfamily A member 4): DTC
- RIPK1 (receptor interacting serine/threonine kinase 1): inhibitor; GuideToPharmacology
- SMN1 (survival of motor neuron 1, telomeric): DTC
- SMN2 (survival of motor neuron 2, centromeric): DTC
- IDO1 (indoleamine 2,3-dioxygenase 1): inhibitor; GuideToPharmacology
